# eukaryotic translation initiation factor 2 complex

Organism: Bos taurus
Source: Gene Ontology annotations
Aspect: cellular component
Evidence codes: IBA biological aspect of ancestor; IEA electronic annotation; ISS sequence or structural similarity

Complex of three heterogeneous polypeptide chains, that form a ternary complex with initiator methionyl-tRNA and GTP. This ternary complex binds to free 40S subunit, which subsequently binds the 5' end of mRNA.

Genes annotated directly (4):
- EIF2A (eukaryotic translation initiation factor 2A): part of, IEA
- EIF2S1 (eukaryotic translation initiation factor 2 subunit alpha): part of, ISS; IBA; IEA; ISS PMID:31836389
- EIF2S2 (eukaryotic translation initiation factor 2 subunit beta): part of, IBA; IEA; ISS; ISS PMID:31836389
- EIF2S3 (eukaryotic translation initiation factor 2 subunit gamma): part of, ISS; IBA; ISS PMID:31836389

Identifier: GO:0005850
Synonyms: eIF-2; eIF2
Parent terms: is a protein-containing complex; part of cytoplasm
